# regulation of protein metabolic process

Organism: Arabidopsis thaliana
Source: Gene Ontology annotations
Aspect: biological process
Evidence codes: IEA electronic annotation; IMP mutant phenotype

Any process that modulates the frequency, rate or extent of the chemical reactions and pathways involving a protein.

Genes annotated directly (1):
- NOA1 (P-loop containing nucleoside triphosphate hydrolases superfamily protein): acts upstream of or within, IMP PMID:18469163

Genes annotated directly: involved in, IEA (4):
AT4G36390, AtCDC48B, AtCDC48C, CDC48

Further genes annotated to more specific terms (158):
DCL2, HSP101, RACK1C_AT, PDE338, MPC, DAL1, AT5G41560, ZFN1, EIF3E, AT3G07810, SAMBA, TIF3H1, AT3G54130, AT3G53390, PK1, CASP3, AT3G07090, AT3G22270, MMZ2, AT3G44160, BPM3, AT1G60995, PTB3, AT4G08455, CRB,
CDC20.3, UBP7, UPF3, AT1G55830, SGS3, AT1G68660, AT3G53970, AT4G17420, AT3G46610, AT2G37160, CHIP, MMZ1, AT1G04810, AT4G17410, emb1473, DET1, AAR3, SVR7, GRF6, AT3G58110, AT2G43320, GBF6, QQS, AT3G12760, AT5G20220,
ANK6, AT5G47620, REP, CDC20.2, AGO1, AT3G61240, DCP5-L, UVI4-LIKE, AT2G25760, AT3G20390, GCN2, AT5G01960, AT3G24830, LARP1a, CSN5B, PIR121, MS5, AT3G49100, RKP, NF-YC4, AT5G44330, AT4G13170, AT5G17190, AGO7, AT3G07110,
PTB1, ILA, RGA1, AT3G20450, AT5G08650, AT1G02330, FZR3, EIF3K, AT3G06610, AT5G47420, CDC20.1, ILP1, MMZ3, AT3G03940, AT5G18650, AT3G27090, CCS52A2, EMB2719, AT5G63080, AT5G48760, AT5G18190, AT1G15860, VPS26A, AT5G02160, UVI4,
RACK1B_AT, AT2G25830, ACS9, AT4G16360, RUB3, AT5G39900, AT5G48660, DCP5, AT1G75990, PUM24, RDR6, FBP7, AT4G14990, AT2G32730, ROC1, NUA, AT1G02080, RPL5B, CDC20.4, RPN1A, AT1G17860, AT5G63460, AT5G65000, HCF107, AT3G62380,
AT5G42050, ATL5, ATARCA, AT5G42950, AT2G45810, AT5G46580, S6K2, UEV1D-4, RPN1B, RPL4, PTB2, EMB3126, PAB2, ALF4, PHYA, AT3G07190, CSP41A, DRT112, HB-1, FZR2, UBP6, SVP, SUO, AT3G17780, CPR1,
CDC20.5, AT1G79090, RH8, AT5G63440, AT5G06830, AT5G27945, AT1G33530, AT3G03160

Identifier: GO:0051246
Synonyms: regulation of protein metabolism
Parent terms: is a regulation of macromolecule metabolic process; is a regulation of primary metabolic process
Regulates: regulates protein metabolic process
Child terms with annotated genes: regulation of translation (76); regulation of proteolysis (7); regulation of protein modification process (23); regulation of protein catabolic process (52); positive regulation of protein metabolic process (60); negative regulation of protein metabolic process (53); regulation of amyloid precursor protein catabolic process (1)
